USF3 (Homo sapiens): relations recorded in curated interaction databases

USF3 interacts with H1-2 (IntAct/BioGRID) [PMID 30021884]; H2AC4 (IntAct/BioGRID) [PMID 30021884]; H2AC8 (IntAct/BioGRID) [PMID 30021884]; H2BC12L (IntAct/BioGRID) [PMID 30021884]; H2BC18 (IntAct/BioGRID) [PMID 30021884]; H2BC21 (IntAct/BioGRID) [PMID 30021884]; H2BC5 (IntAct/BioGRID) [PMID 30021884]; H2BC9 (IntAct/BioGRID) [PMID 30021884]; H3-4 (IntAct/BioGRID) [PMID 30021884]; H4C1 (IntAct/BioGRID) [PMID 30021884]; H4C11 (IntAct/BioGRID) [PMID 30021884]; H4C12 (IntAct/BioGRID) [PMID 30021884]; H4C13 (IntAct/BioGRID) [PMID 30021884]; H4C14 (IntAct/BioGRID) [PMID 30021884]; H4C15 (IntAct/BioGRID) [PMID 30021884]; H4C16 (IntAct/BioGRID) [PMID 30021884]; H4C2 (IntAct/BioGRID) [PMID 30021884]; H4C3 (IntAct/BioGRID) [PMID 30021884]; H4C4 (IntAct/BioGRID) [PMID 30021884]; H4C5 (IntAct/BioGRID) [PMID 30021884]; H4C6 (IntAct/BioGRID) [PMID 30021884]; H4C8 (IntAct/BioGRID) [PMID 30021884]; H4C9 (IntAct/BioGRID) [PMID 30021884]; HMGN2 (IntAct/BioGRID) [PMID 30021884]; HNRNPL (BioGRID) [PMID 28611215].
USF3 interacts with LARP7 (BioGRID) [PMID 29845934]; MEPCE (BioGRID) [PMID 29845934]; NFYC (IntAct/BioGRID) [PMID 20936779]; PRC1 (BioGRID) [PMID 31586073]; SDC2 (BioGRID) [PMID 33961781]; SDHA (IntAct/BioGRID) [PMID 30021884]; TSG101 (IntAct/BioGRID) [PMID 35044719]; VIRMA (BioGRID) [PMID 29507755].